LGI2 (Homo sapiens): relations recorded in curated interaction databases

LGI2 interacts with ASS1 (BioGRID) [PMID 33961781]; PARN (BioGRID) [PMID 33961781].